Disease: chromoblastomycosis
Species: Homo sapiens
Database: Rat Genome Database disease ontology annotations
Description: A subcutaneous mycosis that is a chronic subcutaneous fungal infection, which presents as nodular or verrucoid, ulcerated, or crusted skin lesions on exposed areas of skin caused by Fonsecaea pedrosoi, Fonsecaea compacta, Cladophialophora carrionii or Phialophora verrucosa. Histological examination reveals muriform cells (with perpendicular septations) or thick walled, dark-colored, rounded forms (copper pennies) that are characteristic of this infection.
Identifier: DOID:1562
Synonyms: chromoblastomycoses; chromomycoses; chromomycosis; dermatitis verrucosa; mossy foot disease
Parent terms: is a subcutaneous mycosis; is a dermatomycosis
Evidence codes: ISO sequence orthology

Genes annotated directly (1):
- IFNG (interferon gamma): treatment, ISO PMID:29481557
